Compound: PD230151
Species: Homo sapiens
Database: Probes & Drugs

Targets (7):
- L3MBTL1 (L3MBTL histone methyl-lysine binding protein 1): biochemical pActivity 4.4
- HTT (huntingtin): biochemical pActivity 4.9
- ALDH1A1 (aldehyde dehydrogenase 1 family member A1): biochemical pActivity 4.4
- MAPT (microtubule associated protein tau): biochemical pActivity 4.75
- RORC (RAR related orphan receptor C): biochemical pActivity 5.22
- LMNA (lamin A/C): biochemical pActivity 4.5
- FBXO3 (F-box protein 3): biochemical pActivity 5.75
